# Viral mRNA Translation R-HSA-192823

Organism: Homo sapiens
Source: Enrichr library Reactome 2022
Set type: genes taking part in a curated pathway
Resource: https://reactome.org/download-data

Genes (90):
BLOC1S6, DNAJC3, FAU, GNL3, GRSF1, MRPL13, PBRM1, RPL10A, RPL10L, RPL11, RPL12, RPL13A, RPL14, RPL15, RPL18, RPL18A, RPL19, RPL21, RPL22, RPL22L1, RPL23, RPL23A, RPL26, RPL26L1, RPL27,
RPL27A, RPL28, RPL29, RPL3, RPL30, RPL31, RPL32, RPL34, RPL35, RPL35A, RPL36, RPL36A, RPL36AL, RPL37, RPL37A, RPL38, RPL39, RPL39L, RPL3L, RPL4, RPL41, RPL5, RPL6, RPL7, RPL7A,
RPL8, RPL9, RPLP0, RPLP1, RPLP2, RPS10, RPS11, RPS12, RPS13, RPS14, RPS15, RPS15A, RPS16, RPS17, RPS19, RPS2, RPS20, RPS21, RPS23, RPS24, RPS25, RPS27, RPS27A, RPS27L, RPS28,
RPS29, RPS3, RPS3A, RPS4X, RPS4Y1, RPS4Y2, RPS5, RPS6, RPS7, RPS8, RPS9, RPSA, RSL24D1, UBA52, XK
